establishment of protein localization to organelle
Pseudomonas aeruginosa PAO1, Gene Ontology annotations

The directed movement of a protein to a specific location on or in an organelle. Encompasses establishment of localization in the membrane or lumen of a membrane-bounded organelle.

Identifier: GO:0072594
Synonyms: establishment of protein localisation to organelle
Parent terms: is a establishment of protein localization
Child terms with annotated genes: establishment of protein localization to endoplasmic reticulum (4)
Aspect: biological process
Evidence codes: IEA electronic annotation

Genes annotated directly (1):
- ftsY (signal recognition particle receptor FtsY): involved in, IEA

Further genes annotated to more specific terms (3):
- ffh (signal recognition particle protein Ffh)
- secY (preprotein translocase subunit SecY)
- flhF (flagellar biosynthesis regulator FlhF)
